GO term: alpha-2 macroglobulin receptor activity
Species: Macaca mulatta
Database: Gene Ontology annotations
Description: Combining with alpha-2 macroglobulin and delivering alpha-2 macroglobulin into the cell via receptor-mediated endocytosis.
Identifier: GO:0016964
Parent terms: is a cargo receptor activity
Aspect: molecular function
Evidence codes: IEA electronic annotation

Genes annotated directly (1):
- LRP1 (LDL receptor related protein 1): enables, IEA
